# respiratory system development (GO:0060541)

Organism: Mus musculus
Source: miEAA, GO Annotations indirect mature

microRNAs (21):
mmu-miR-17-5p, mmu-miR-185-5p, mmu-miR-1943-5p, mmu-miR-20a-5p, mmu-miR-21a-5p, mmu-miR-31-5p, mmu-miR-329-3p, mmu-miR-344d-3p, mmu-miR-344e-3p, mmu-miR-3473a, mmu-miR-362-3p, mmu-miR-369-3p, mmu-miR-374b-5p, mmu-miR-410-3p, mmu-miR-466b-3p, mmu-miR-466c-3p, mmu-miR-466p-3p, mmu-miR-598-3p, mmu-miR-743a-3p, mmu-miR-743b-3p, mmu-miR-882
